# tapasin binding

Organism: Rattus norvegicus
Source: Gene Ontology annotations
Aspect: molecular function
Evidence codes: IDA direct assay; IPI physical interaction

Binding to tapasin, a member of the MHC class I loading complex which bridges the TAP peptide transporter to class I molecules.

Genes annotated directly (2):
- Tap2 (transporter 2, ATP binding cassette subfamily B member): enables, IDA PMID:12047747; IPI with UniProtKB:O15533 PMID:12047747
- Tap1 (transporter 1, ATP binding cassette subfamily B member): enables, IDA PMID:12047747; IPI with UniProtKB:O15533 PMID:12047747

Identifier: GO:0046980
Synonyms: TAP binding protein binding
Parent terms: is a protein binding
